Gene list: ck2
Species: Homo sapiens
Database: Harmonizome dataset Phosphosite Textmining Biological Term Annotations
Set type: biological term
Association: protein-biological term associations by occurrence of biological term in abstracts of publications describing phosphosite on protein
Measurement: association by text-mining

Genes (224):
ABCA1, ABCC1, ABCF1, ACE, AIP, AKT1, ANP32B, APC, APLF, APOE, ATF1, ATF4, ATM, ATXN3, BAD, BID, BIRC5, BMAL1, BRCA1, C1R, CADPS, CALM1, CALU, CANX, CAPZA1,
CARD9, CASP2, CASP9, CASQ2, CBX1, CCNH, CDC25B, CDC25C, CDC34, CDC37, CDK1, CDKN1A, CDKN1B, CFTR, CHEK2, CLIP1, COL17A1, CORO1C, CPLX1, CPLX2, CREB1, CSNK1A1, CSNK2A1, CSNK2A2, CSNK2B,
CTCF, CTDP1, CTNNB1, DAXX, DBI, DDIT3, DZIP1, EEF1B2, EEF1D, EIF2S2, EIF4EBP1, EIF5, ELK1, ESR1, EXOSC9, FAF1, FDX1, FGF2, FKBP4, FOSB, FOXO1, FOXO4, GPI, GRIN2B, GSK3B,
H2AX, HCLS1, HDAC2, HDAC3, HDAC6, HES6, HHEX, HMGN1, HNRNPC, HSF1, HSP90AA1, HSP90AB1, HSPA1A, HSPH1, IBSP, IFI16, IGFBP3, IKZF1, IL16, IP6K2, ITCH, JAK1, LEF1, MAPK1, MAPK10,
MAPK14, MAPK3, MAPK8, MAPK9, MAPRE2, MCM2, MDC1, MDM2, MME, MRE11, MUSK, MYB, MYBL1, MYBL2, MYF5, MYH2, MYH9, NCAPH, NCF1, NCOR1, NCOR2, NFATC1, NFE2L1, NFKBIA, NKX3-1,
NOL3, NOTCH1, NPHP1, NPM1, NR1H3, OAZ2, OCLN, PACS1, PACSIN1, PAK1, PAX3, PDCD5, PDCL, PDIA3, PDIA6, PDPK1, PDX1, PER2, PGR, PIAS1, PIN4, PIP4K2A, PKD2, PLD1, PML,
PPP1R1B, PPP1R2, PRH2, PRKDC, PROS1, PTEN, PTPRC, RAD1, RAD51, RAD9A, RANGAP1, RELA, RGS19, RIGI, RNF7, RNPS1, RPS6KA1, RPS6KA4, RPS6KA5, RPS6KB1, RRN3, SCN2A, SCNN1B, SCNN1G, SEC63,
SERPINF1, SIRT1, SLBP, SLC28A2, SLC29A1, SLC3A2, SLC9A3, SLC9A5, SLITRK1, SLK, SMC1A, SMC3, SNAI1, SPTBN1, SQSTM1, SRPK1, SSB, SSRP1, STAT1, STAT3, STAT5A, STC2, STX1A, TCF4, TELO2,
TERF1, TFAP2A, TH, TLE1, TNFAIP1, TOP1, TOP2A, TP53, TRPC6, TRPV1, TSPY1, TTI1, TWIST1, TYMS, UBE2R2, USP7, VHL, WASF2, WASL, WEE1, XRCC1, XRCC4, YWHAE, YY1
